positive regulation of insulin receptor signaling pathway
Xenopus tropicalis, Gene Ontology annotations

Any process that increases the frequency, rate or extent of insulin receptor signaling.

Identifier: GO:0046628
Synonyms: positive regulation of insulin receptor signalling pathway; up regulation of insulin receptor signaling pathway; up-regulation of insulin receptor signaling pathway; upregulation of insulin receptor signaling pathway
Parent terms: is a positive regulation of signal transduction; is a regulation of insulin receptor signaling pathway; is a positive regulation of cellular response to insulin stimulus
Regulates: positively regulates insulin receptor signaling pathway
Aspect: biological process
Evidence codes: IBA biological aspect of ancestor

Genes annotated directly (3):
- igf3 (insulin-like growth factor 3): involved in, IBA
- igf2 (insulin like growth factor 2): involved in, IBA
- c1qtnf12 (C1q and TNF related 12): involved in, IBA
